GO term: tRNA threonylcarbamoyladenosine modification
Species: Schizosaccharomyces pombe
Database: Gene Ontology annotations
Description: The attachment of a carbonyl group and a threonine to the amino group of the adenine residue immediately 3' of the anticodon, in tRNAs that decode ANN codons (where N is any base).
Identifier: GO:0002949
Synonyms: t6A biosynthesis; t6A biosynthetic process; t6A tRNA modification; threonylcarbamoyladenosine anabolism; threonylcarbamoyladenosine biosynthesis; threonylcarbamoyladenosine biosynthetic process
Parent terms: is a tRNA modification
Child terms with annotated genes: mitochondrial tRNA threonylcarbamoyladenosine modification (2)
Aspect: biological process
Evidence codes: IBA biological aspect of ancestor; IC inferred by curator; IEA electronic annotation; ISO sequence orthology

Genes annotated directly (7):
- kae1 (EKC/KEOPS complex N(6)-L-threonylcarbamoyladenine synthase subunit): involved in, IEA; ISO
- pgp1 (metallopeptidase Pgp1): involved in, IEA
- sua5 (SUA5/yciO/yrdC family protein Sua5): involved in, IBA; IEA
- gon7 (EKC/KEOPS complex subunit Gon7): involved in, IC
- bud32 (serine/threonine protein kinase): involved in, ISO; IBA
- pcc1 (transcriptional regulator Pcc1): involved in, ISO; IBA
- cgi121 (EKC/KEOPS complex subunit Cgi121): involved in, IBA
